Organism: Nakaseomyces glabratus CBS 138
Source: Gene Ontology annotations
Aspect: biological process
Evidence codes: IEA electronic annotation

Genes annotated directly: acts upstream of or within, IEA (5):
CAGL0G09020g, CAGL0K09790g, CAGL0L10230g, CAGL0I08195g, CAGL0D03168g

GO term: adenylate cyclase-activating glucose-activated G protein-coupled receptor signaling pathway
An adenylate cyclase-activating G protein-coupled receptor signaling pathway initiated by glucose binding to its receptor on the surface of the target cell, and ending with the regulation of a downstream cellular process.
Identifier: GO:0010619
Synonyms: activation of adenylate cyclase activity by glucose involved in G-protein signaling; activation of adenylate cyclase activity by glucose-triggered G-protein signaling pathway; activation of adenylate cyclase activity by glucose-triggered G-protein signalling pathway; glucose-sensing PKA pathway
Parent terms: is a adenylate cyclase-activating G protein-coupled receptor signaling pathway; part of glucose mediated signaling pathway
